Organism: Homo sapiens
Source: Rat Genome Database disease ontology annotations
Evidence codes: IAGP association of genotype and phenotype

Genes annotated directly (34):
- KIF1A (kinesin family member 1A): IAGP from ClinVar PMID:25265257
- SLC26A3 (solute carrier family 26 member 3): IAGP from ClinVar PMID:25741868
- NUS1 (NUS1 dehydrodolichyl diphosphate synthase subunit): IAGP from ClinVar PMID:25741868
- NR5A1 (nuclear receptor subfamily 5 group A member 1): IAGP from ClinVar PMID:25741868
- EBF3 (EBF transcription factor 3): IAGP from ClinVar PMID:25741868
- HDAC2 (histone deacetylase 2): IAGP from ClinVar PMID:11302704
- ARX (aristaless related homeobox): IAGP from ClinVar PMID:25741868
- DMRT1 (doublesex and mab-3 related transcription factor 1): IAGP from ClinVar PMID:25741868
- WBP11 (WW domain binding protein 11): IAGP from ClinVar PMID:25741868
- SPTBN1 (spectrin beta, non-erythrocytic 1): IAGP from ClinVar PMID:25741868
- SCN2A (sodium voltage-gated channel alpha subunit 2): IAGP from ClinVar PMID:28492532
- SRD5A2 (steroid 5 alpha-reductase 2): IAGP from ClinVar; IAGP from ClinVar PMID:10898110; IAGP from ClinVar PMID:25741868
- MAGEL2 (MAGE family member L2): IAGP from ClinVar; IAGP from ClinVar PMID:25741868; IAGP from ClinVar PMID:27195816
- KRAS (KRas proto-oncogene, GTPase): IAGP from ClinVar PMID:25741868
- CHD7 (chromodomain helicase DNA binding protein 7): IAGP from ClinVar PMID:17684005; IAGP from ClinVar PMID:25741868
- WDR44 (WD repeat domain 44): IAGP from ClinVar PMID:25741868
- ACTB (actin beta): IAGP from ClinVar PMID:25741868
- HCFC1 (host cell factor C1): IAGP from ClinVar PMID:28492532
- NXN (nucleoredoxin): IAGP from ClinVar PMID:25741868
- ANOS1 (anosmin 1): IAGP from ClinVar PMID:25741868
- FIG4 (FIG4 phosphoinositide 5-phosphatase): IAGP from ClinVar PMID:25741868
- POGZ (pogo transposable element derived with ZNF domain): IAGP from ClinVar PMID:21518873
- HK1 (hexokinase 1): IAGP from ClinVar PMID:25741868
- AKR1C2 (aldo-keto reductase family 1 member C2): IAGP from ClinVar PMID:25741868
- HESX1 (HESX homeobox 1): IAGP from ClinVar PMID:19093031
- FAT4 (FAT atypical cadherin 4): IAGP from ClinVar PMID:25741868
- GLDC (glycine decarboxylase): IAGP from ClinVar PMID:10873393
- KANSL1 (KAT8 regulatory NSL complex subunit 1): IAGP from ClinVar PMID:25741868
- AR (androgen receptor): IAGP from ClinVar PMID:10359561; IAGP from ClinVar PMID:20305676; IAGP from ClinVar PMID:25741868
- MSH6 (mutS homolog 6): IAGP from ClinVar PMID:15483016
- CELSR2 (cadherin EGF LAG seven-pass G-type receptor 2): IAGP from ClinVar PMID:27894351
- PQBP1 (polyglutamine binding protein 1): IAGP from ClinVar PMID:25741868
- EFTUD2 (elongation factor Tu GTP binding domain containing 2): IAGP from ClinVar PMID:25741868
- NALCN (sodium leak channel, non-selective): IAGP from ClinVar; IAGP from ClinVar PMID:25741868

Genes annotated directly: IAGP from ClinVar (7):
BBIP1 FGD1 FGFR1 MYRF PIGL ROR2 SHANK2

Disease: Penis Agenesis
Identifier: DOID:9003503
Synonyms: Agenesis of the penis; Micropenis; Penis agenesia
Parent terms: is a male reproductive system disease
